FIGLA (folliculogenesis specific bHLH transcription factor)
Homo sapiens, ChEA3 tissue library, colon

Content: genes co-expressed with the factor in samples of this tissue

Co-expressed genes (300):
HLA-DPA2, OR2T29, GPR31, YBX1P8, RP11-404F10.5, XCR1, RPEP2, OR9Q2, OR51A2, OR5I1, PHB1P2, DEFB128, LRRC18, RPS16P5, C1DP4, DNAI2, RPL31P40, LA16C-60G3.7, PHACTR2P1, OR4D2, RP11-44K6.5, C1DP2, OR7K1P, OR5P1P, MTND6P8,
RP11-419M24.2, UBTFL6, GPR137B, MTND1P14, CTB-164L20.1, YWHAQP7, DIPK2A, EIF5A2P1, SLC25A20P1, AC107982.4, LRRC37A15P, SMC4P1, WDFY4, RP11-644F5.15, LGALS13, SPATA22, MPEG1, SLC6A3, SPINK8, AC024937.2, NR4A3, CLEC9A, RP11-1259L22.2, CTB-60E11.11, MRPL37P1,
PCDHA13, TFAMP1, SERPINB9, ADAM5, OR2AT4, SLC22A10, PRMT9, LGALS16, IL17F, RP11-125O5.2, GAPDHP59, ATP6V1E1P1, CD55, OR7E103P, FNDC7, RP1-319M7.2, GHC-602D8.2, OR2T2, KRTAP9-11P, KPLCE, CATSPERD, AP000438.4, EVPLL, GARIN5B, IL31,
CFAP161, RP11-792A8.1, SLC10A5P1, CCNB1IP1P1, DCDC2C, SPAG6, WDR49, OR6B1, ASB10, RP13-228J13.6, C20orf173, FLT3, RHOT1P3, VN1R11P, FMO8P, IFNA2, TEKT3, RP11-174O3.1, CD80, XXBAC-BCX105G6.11, GTF2B, MSH4, NUP210L, RP11-456P18.2, RPL32P1,
GH1, LATS2, UQCRFS1P3, RFPL3S, GNAT1, FAM47B, SPACDR, TWF1P1, IL17B, OR2C1, HIPK4, TEKT1, CDK2AP2P3, ALLC, ANKRD26P1, RP11-102M11.1, KRT18P17, RP3-477O4.5, RP11-959F10.6, RP11-178C3.1, AC090286.2, THEMIS3P, PCDHA1, KLHL15, CCDC62,
CTSLP6, PCDHAC1, OR2B4P, RP11-638I2.10, VHLL, MARK2P8, CST9L, PCDHA8, CCL22, IFNWP2, SPMAP1, CTSLP1, KRTDAP, RLN3, TNFRSF10D, OR4H12P, RP11-876N24.1, DCDC2B, PRX, TNXA, RP11-342M1.6, RNF148, PYGM, OR52E2, ZNF143,
RPS15AP18, GUCY2D, RP5-937E21.1, OR52B5P, GPR156, RP11-29H23.5, CD83, CFAP53, GPR183, RSPH10B2, RP11-2C24.5, TEX29, PDLIM1P4, RP11-113K21.3, MTND1P11, NONOP2, CTNNA1P1, RP11-10L12.2, RP11-361M10.3, RPS17P13, KCNJ4, MTATP6P14, HORMAD2, C10orf105, RP11-668G10.2,
ZKSCAN8P2, ZBTB11, IFITM10, SLC22A14, ZNF92, NPIPB9, BICD1P1, CHRNA10, RPL7P50, NANOGP4, RP13-228J13.8, DLX2, SPATA31H1, DBR1, RNF133, OR14I1, HSPD1P10, TXNL4B, MYCL, TTC41P, TBC1D15, RPS26P21, RP11-1379J22.7, SLC38A2, HLA-DRB4,
SPATS1, RP11-147I3.1, RYBP, RPSAP52, SNAI1, RP1-127B20.4, FABP12, RYR1, AC098592.6, CFAP45, RP11-723O4.3, DNAH17, CTD-3105H18.4, RP1-130H16.18, CDKL4, GOLGA6A, AC016831.6, AL590763.5, CPLX4, TUBA3GP, BASP1P1, KATNA1, DCT, MARK3P3, HNRNPCP1,
MEIOB, KBTBD8, SLC6A13, RP1-13D10.2, RP11-29H23.6, RP11-849F2.7, MEX3C, DDX3X, RP4-791K14.2, TTC21A, HSF5, TTYH2, FCER1A, SNX18P4, IFNA12P, TEX28, C17orf107, MTND6P16, CLNK, ZBTB46, GNGT2, DNAJA1, AC133104.2, CD1B, CTB-83J4.3,
TMEM38A, OR7E100P, ZNF34, DRC11L, ERO1B, RP11-146D12.6, RP11-327I22.3, RPSAP61, ZNF415P1, GPR88, TUBB8P7, TAS1R1, LDLRAD4, NOCT, FCF1P5, SNHG28, NPIPB6, MAP1LC3B2, RP11-727F15.14, WDR47, ZNF331, TENT4B, ENDOU, ZNF366, SMG1P2,
RP11-254B13.4, CD1C, UVRAG, SLC7A5P1, SMCR8, CYP2U1, GAGE10, DIRC1, ZC3HAV1, TPRX2, RP11-1035H13.3, TIFAB, PSD2, OR10N1P, RPL4P6, RPL23AP45, HAUS6P1, KCNS1, GPR75, RP1-269O5.3, CKAP2P1, ZNF878, VAC14, SDCBPP1, OR2AF1P
